# MTTP

Organism: Homo sapiens
Source: miEAA, miRTarBase mature

microRNAs (2):
hsa-miR-30c-5p hsa-miR-30e-5p
